Organism: Drosophila melanogaster
Source: Alliance of Genome Resources disease annotations
Evidence codes: IEA electronic annotation

Associated genes (2):
- Diap1 (Death-associated inhibitor of apoptosis 1): marker via orthology, IEA based on BIRC2 (Hsa), BIRC3 (Hsa)
- Diap2 (Death-associated inhibitor of apoptosis 2): marker via orthology, IEA based on BIRC2 (Hsa), BIRC3 (Hsa)

Further genes annotated to more specific terms (32):
- Trim9 (Tripartite motif containing 9)
- HDAC1 (Histone deacetylase 1)
- CG43366 (uncharacterized protein)
- conv (convoluted)
- twz (tiwaz)
- Top2 (Topoisomerase 2)
- spok (spookier)
- kay (kayak)
- Tl (Toll)
- CG33178 (uncharacterized protein)
- Smox (Smad on X)
- ci (cubitus interruptus)
- FoxP (Forkhead box P)
- Myd88 (Myd88)
- Tehao (tehao)
- GstT4 (Glutathione S transferase T4)
- htl (heartless)
- CG7724 (uncharacterized protein)
- Spn85F (Serpin 85F)
- bnl (branchless)
- Tg (Transglutaminase)
- GstT1 (Glutathione S transferase T1)
- btl (breathless)
- GstT3 (Glutathione S transferase T3)
- zfh1 (Zn finger homeodomain 1)
- CG33177 (uncharacterized protein)
- CycD (Cyclin D)
- GstT2 (Glutathione S transferase T2)
- Toll-9 (Toll-9)
- spo (spook)
- csw (corkscrew)
- Mgstl (Microsomal glutathione S-transferase-like)

Disease: penile disease
Pathological processes involving the PENIS or its component tissues.
Identifier: DOID:1529
Synonyms: penile diseases; penis disease; penis diseases
Parent terms: is a male reproductive system disease
Child terms with annotated genes: hypospadias (16); anogenital venereal wart (9); Peyronie's disease (1); Penile Neoplasms (5); priapism (1)
